Disease: Leukoencephalopathy-dystonia-motor neuropathy syndrome
Species: Homo sapiens
Database: Orphanet rare diseases and associated genes
Description: Leukoencephalopathy-dystonia-motor neuropathy syndrome is a peroxisomal neurodegenerative disorder characterized by spasmodic torticollis, dystonic head tremor, intention tremor, nystagmus, hyposmia, and hypergonadotrophic hypogonadism with azoospermia. Slight cerebellar signs (left-sided intention tremor, balance and gait impairment) are also noted. Magnetic resonance imaging (MRI) shows bilateral hyperintense signals in the thalamus, butterfly-like lesions in the pons, and lesions in the occipital region, whereas nerve conduction studies of the lower extremities shows a predominantly motor and slight sensory neuropathy.
Identifier: ORPHA:163684
Parent terms: is a Peroxisomal beta-oxidation disorder; is a Leukodystrophy; is a Neurometabolic disease

Associated genes (1):
- SCP2 (sterol carrier protein 2): disease-causing germline mutation(s), PMID:16685654
